Gene group: Peptidase family c26 (C26)
Species: Drosophila melanogaster
Database: FlyBase gene groups
Identifier: FBgg0001514
Child terms with annotated genes: C26 non-peptidase homologs (C26-NPH) (1); Gamma-glutamyl hydrolases (GGH) (2)

C26 non-peptidase homologs (C26-NPH) (1):
- r (rudimentary)

Gamma-glutamyl hydrolases (GGH) (2):
- l(3)72Dr (lethal (3) 72Dr)
- l(3)72Dp (lethal (3) 72Dp)
